E2f4 (E2F transcription factor 4) (part 1 of 4)
Mus musculus, UniBind robust binding sites

Method: ChIP-seq peaks with a well-placed motif match, within 1000 bases of a transcription start site; from most of the collection's experiments

Genes with a site, most supported first (11014):
Terf1, Mcm3, Tex30, Nemp2, Bard1, Cnot9, Usp37, Abcb6, Ptma, Mcm6, Ube2t, Lbr, Ppp2r5a, Ints7, Dtl, Fbxo5, Mtfr2, Cdk1, Tmpo, E2f7, Fignl1, Etaa1, ENSMUSG00000086468, Ugp2, Gm12043,
Fancl, Shmt1, Aurkb, Rpa1, Smyd4, Spop, Fbxl20, Afmid, Tk1, Smc6, Gen1, Klf11, Rrm2, Fancm, Gm47870, Lrr1, Pole2, Gm47545, Ttll5, Erg28, Net1, H2bc22, H2ac22, ENSMUSG00000106281, H2bc12,
H2ac12, ENSMUSG00000104608, H2bc7, H2ac7, ENSMUSG00000105924, Gmnn, Dek, ENSMUSG00000114681, Cenpp, Nol8, Mxd3, Fancc, Zfp367, Gm47513, Fastkd3, Mtrr, Slf1, 2210408I21Rik, Ppwd1, Cenpk, Haus4, Kpna3, Dleu2, Rnaseh2b, Pbk,
Diaph3, Gpr180, Nadk2, Dscc1, Atad2, Lrrc14, Recql4, Espl1, Gm49479, Cbx5, Rmi2, Prkdc, Mcm4, Smpd4, Tra2b, Rfc4, ENSMUSG00000116733, Ltn1, A630089N07Rik, Pkmyt1, Paqr4, Ift140, Cramp1, Chtf18, Rpusd1,
Ppil1, Gm50068, Gm26885, Pim1, U2af1, Zfp871, ENSMUSG00000091968, Mrpl14, Tmem63b, Hdgfl2, Uhrf1, Smchd1, Msh2, Msh6, Foxn2, Dcp2, Lmnb1, Cdca5, Zfpl1, Cox8a, Incenp, ENSMUSG00000118100, Gm50324, Fen1, Tmem258,
Cep55, ENSMUSG00000069554, Hells, Stn1, Suv39h2, Mcm10, Zmynd19, Exosc2, Arl6ip6, Prpf40a, Hnrnpa3, Gm24574, Commd9, Cdin1, Gm13977, Rad51, Nusap1, Oip5, Wdr76, Mfap1a, Ctdspl2, Mageb3, Cep152, Ncaph, Bub1,
Stk35, Pcna, ENSMUSG00000087377, Mcm8, Trmt6, Nxt1, Gins1, Asxl1, 2500004C02Rik, E2f1, Rbl1, Tti1, Rprd1b, Mybl2, Prelid3b, Rtel1, Ccna2, Dhx36, Ift80, Smc4, Iqgap3, Larp7, Zgrf1, Rad54b, Mms22l,
Casp8ap2, Fancg, Haus6, Leprot, Pars2, Magoh, Orc1, Prpf38a, Stil, Rad54l, Nasp, Mutyh, Toe1, Kif2c, Clspn, Phactr4, Rpa2, Aunip, Slc75a1, Dhx15, 9230114K14Rik, Dck, Mrps18c, Helq, Gm43511,
Zfp644, Gm28039, Cdc7, Pole, Pxmp2, Ung, Ppp1cc, Rfc2, Agfg2, Zcwpw1, Pds5b, Casp2, Tra2a, Mad2l1, Pole4, Alms1, Mcm2, Emc3, Fancd2, Mbd4, Ift122, Rad51ap1, Ferry3, Foxm1, Rhno1,
Recql, Golt1b, Lig1, Zswim9, Irf2bp1, Hnrnpul1, Psmc4, Timm50, Mrps12, Sars2, Zfp383, Haus5, Gm21982, Ccne1, Pold1, E2f8, Gm2788, Ticrr, Pold3, Anapc15, Lrrc51, Psma1, Nsmce1, Mapk3, Cd2bp2,
Zfp688, Tfdp1, Neil3, Rab8a, Gm16091, Mcm5, Otud4, Gins3, Fhod1, Slc9a5, Gins2, ENSMUSG00000097773, Cdt1, Rnf26, Gm26737, Gm49380, Npat, Atm, Arid3b, Pias1, Pclaf, Ice2, Ccnb2, Zfp280d, Gm27253,
Mns1, Mto1, Gm17324, Dop1a, Faim, Stag1, Topbp1, 1110059G10Rik, Kif15, Fmr1, ENSMUSG00000098736, Fam90a1b, Apoo, Prim2, 1700001G17Rik, Gls, Mars2, Sumo1, Nop58, Ccnyl1, 2810408I11Rik, Aamp, Pnkd, Pask, Ppp1r7,
Ipo9, Aspm, Dhx9, Exo1, Adss2, Ahctf1, ENSMUSG00000073486, Tatdn3, Nsl1, Nek2, Gm38037, Mthfd1l, Ppil4, Ginm1, Cep57l1, Sesn1, Mcm9, Hsf2, 4930467K11Rik, Ccdc138, Gstt2, Pcnt, Tcf3, Poc1b, Saxo6,
Rassf3, Shmt2, ENSMUSG00000040195, ENSMUSG00000087163, Ptges3, Timeless, Pa2g4, H2az2, Fbxo48, Eldr, Cnot6, Nhp2, Med9, Med9os, Suz12, Atad5, Ppm1d, Brip1, Brip1os, Kat7, Gm11520, Fbxo47, Gm11630, Cdc6, Top2a,
Rab5c, Psmc3ip, Nbr1, Brca1, Tmub2, Atxn7l3, Hexim2, Cep112, Birc5, Alyref, Anapc11, Cenpo, Ptrhd1, Ttc32, Mis18bp1, 9330151L19Rik, Gm49383, Tmx1, Rad51b, Erh, Slc39a9, Med6, Aldh6a1, Lin52, Gtf2a1,
Rps6ka5, Ppp4r3a, D130020L05Rik, Ubr7, Gm20604, Gon7, Gm28051, Hsp90aa1, Zfyve21, Xrcc3, Siva1, Cdca4, Ncapg2, D430020J02Rik, Sp4, Larp4b, Trim27, H2ac11, ENSMUSG00000105433, H2bc11, H3c8, H4c6, H4c1, E2f3, Snrnp48,
Dtnbp1, Rnf44, B230219D22Rik, Gm3325, Cep72, Cetn3, ENSMUSG00000097793, Msh3, Dhfr, Tnpo1, Cenph, ENSMUSG00000042590, Depdc1b, ENSMUSG00000090358, Cdkn3, Wdhd1, Socs4, Gm49150, Rcbtb1, ENSMUSG00000097997, ENSMUSG00000098626, ENSMUSG00000102151, Kif13b, Esco2, Bora,
Mzt1, Obi1, Ipo5, Tbc1d31, Myc, Ppp1r16a, Txn2, Ift27, Gm49694, Rpl3, ENSMUSG00000105167, Xrcc6, Desi1, Alg10, Mir7648, Gxylt1, Tuba1b, ENSMUSG00000116223, Racgap1, Aaas, Gm36246, Tarbp2, Klhl24, Rnf168, Cmss1,
Mis18a, Morc3, Scaf8, Gm21926, Tfb1m, 1700102H20Rik, Rnps1, D330041H03Rik, Pgp, Srsf3, Gm16196, Supt3, Slc29a1, Nfya, Oard1, Mpnd, Chaf1a, Ranbp3, Ndc80, Mettl4-ps1, Snrpd1, Rbbp8, Gm50069, Iws1, Sec11c,
Ark2n, ENSMUSG00000056682, Eif1ad, Banf1, Sac3d1, Atl3, Fam111a, Fxn, Kif20b, Kif11, Nolc1, Dclre1a, Nhlrc2, Yme1l1, Mastl, Pkn3, Cntrl, Rif1, Spc25, Hat1, Lnpk, ENSMUSG00000087205, Selenoh, Ssrp1, P2rx3,
Ckap5, Ccdc34, Knstrn, Map1a, Cenpb, Cds2, Kif16bos, Snx5, Mgme1, Crnkl1, Cfap61, Dsn1, Sack1d, Oser1, ENSMUSG00000099632, Tpd52l2, Plk4, D3Ertd751e, Sclt1, Gmps, Trim59, Mnd1, Rps3a1, Gm37933, Cks1b,
Shc1, ENSMUSG00000085956, Anp32e, H4c14, Gm38227, Ttf2, Sass6, Trmt13, H2az1, ENSMUSG00000105676, Gtf2b, Rps20, Gm24016, Ubap2, Melk, Smc2, Smc2os, Ptbp3, ENSMUSG00000046145, Pole3, 4933430I17Rik, Usp1, Scp2, Btf3l4, Txndc12,
Tesk2, Meaf6, Gm12932, Srsf4, Hmgn2, Srsf10, E2f2, A430005L14Rik, Dbf4, Slc25a40, Xrcc2, Tyms, Ost4, Depdc5, Slbp, ENSMUSG00000106834, Tmem129, Tacc3, Nsd2, Ncapg, 1600023N17Rik, Rfc1, Scfd2, Ppat, Paics,
Utp3, Chek2, Hscb, Sart3, Iscu, Kntc1, Rsrc2, Kmt5a, Tyw1, Baz1b, Pop7, 9130604C24Rik, Ap4m1, Mcm7, Atp5mf, Hmgb1, Brca2, ENSMUSG00000097321, Rfc3, Rpa3, Umad1, Gm45062, Lsm8, ENSMUSG00000106874, Ezh2,
Dnah6, Tmem43, Chchd4, Rad18, Setd5, Gt(ROSA)26Sor, Mtmr14, Gpr19, 2810454H06Rik, Lockd, C2cd5, Sinhcaf, Zscan22, Arhgap35, Tomm40, Lncob1, Zfp180, Hnrnpl, Gm44702, Map4k1, Eif3k, 1700020L13Rik, Wdr62, Tmem143, Syngr4,
Fanci, Prc1, Blm, Alg8, Emsy, Fchsd2, Akip1, Wee1, Btbd10, Ccp110, Dctn5, Palb2, Plk1, ENSMUSG00000086942, Nfatc2ip, Taok2, Maz, Mylpf, Tbc1d10b, Fbxl19, Zfp696, Mki67, Pidd1, Fadd, Ing1,
Ckap2, Eri1, Casp3, Primpol, Ing2, ENSMUSG00000074357, Hmgb2, Hpf1, Ell, Myo9b, Haus8, Ankle1, Cherp, Asf1b, Gm10644, Brme1, Cc2d1a, Trir, Enkd1, 4933405L10Rik, Terf2, Mir7075, Rfwd3, Cmc2, Cenpn,
Fanca, Ccsap, Nup133, Gm45890, Cep57, Fam76b, Dnmt1, Cdkn2d, Spc24, Elof1, ENSMUSG00000111856, 4930517E14Rik, Chek1, Stt3a, Gm26787, Ccdc15, Hspa8, Hinfp, H2ax, ENSMUSG00000105072, Gm48853, Hmbs, Zw10, ENSMUSG00000105991, Sin3a,
Rpl4, Zwilch, Tipin, Polr2m, 9330159M07Rik, Gm26611, Poc1a, Cdc25a, Pola1, Taf1, Ercc6l, Cstf2, Ribc1, Smc1a, Tcea1, Fam135a, Gm37580, Zfp451, Tsga10, Gm26805, Stat1, Ormdl1, Pms1, Gm28778, Asnsd1,
Gm28551, Asdurf, 1700066M21Rik, 4930558J18Rik, Sgo2a, Tmem237, ENSMUSG00000097573, Ttll4, Hjurp, Erfe, Dtymk, Clasp1, Ptpn4, Btg2, Csrp1, Cdc73, Tpr, Odr4, Tor1aip1, Tor1aip2, Mettl18, Firrm, Pou2f1, Gm26665, Tmco1,
Atf6, ENSMUSG00000053925, Pigm, Lin9, H3f3a, H3f3aos, Ulbp1, Rev3l, Traf3ip2os1, Slc16a10, Cdk19, Ranbp2, Septin10, Sowahc, Micu1, Dna2, Ctnna3, Rtkn2, Adarb1, Arid3a, Cirbp, Pwwp3a, Mbd3, Csnk1g2, Cactin,
1810014B01Rik, Nup37, Parpbp, Ube2n, Tbc1d15, Yeats4, Gm48772, Nup107, Cand1, Mirlet7i, ENSMUSG00000112237, Tsfm, Prim1, Esyt1, Gm29585, Morc2a, Tug1, Ewsr1, Rhbdd3, Ogdh, Ccm2, Gm24000, Snrnp25, Pank3, Pwwp2a,
Zfp62, Canx, Hnrnpab, Trappc2b, Rad50, Gid4, Atpaf2, Lrrc75a, Mmgt2, Pfas, Ctc1, Cntrob, Trappc1, Wrap53, Mpdu1, Mir1934, Polr2a, Pimreg, Luc7l3, Mrpl27, Eme1, Kpnb1, Pip4k2b, Mir8102, Eif1,
Retreg3, Tubg1, Coa3, Cntd1, Rdm1, ENSMUSG00000065767, Hrob, Gpatch8, Kif18b, Map3k3, Sumo2, Nup85, Eif4a3, Bahcc1, P4hb, Fasn, Wdr45b, Rab10, Wdcp, Brms1l, Mipol1, Prps1l3, Wdr89, Syne2, Zfp36l1,
Efcab11, Ppp4r4, Vrk1, Cyp46a1, H2ac14-ps, ENSMUSG00000105238, H2bc14, H4c11, H4c12, H2bc15, H4c4, H3c3, H2ac5-ps, ENSMUSG00000106595, H3c2, ENSMUSG00000106203, Acot13, Tdp2, Ripk1, Serpinb6a, ENSMUSG00000097375, Hnrnpa0, Hnrnpk, Rmi1, Zfp808,
ENSMUSG00000110393, Zfp712, ENSMUSG00000114516, Trip13, Brd9, Gm47469, Cast, Arb2a, Cox7c, Kif2a, 3830408C21Rik, Kcnk5, Dnajc9, Appl1, Tasor, Pbrm1, Gnl3, Txndc16, Gpr137c, Dlgap5, Atg14, Pip4p1, Fdft1, Dpysl2, Gm5464,
Kctd9, Cdca2, Rb1, Naa16, Kbtbd6, Pibf1, Dis3, Rap2a, Lmbrd2, Skp2, Zfp706, Gm26766, Klf10, Azin1, Gm49077, Rad21, Mtbp, Mrpl13, Chrac1, Ptk2, Gm49066, Tonsl, Gcat, Gtpbp1, Snu13,
Cenpm, Ano6, ENSMUSG00000097643, Scaf11, Pfkm, Senp1, ENSMUSG00000097150, Dazap2, ENSMUSG00000097093, Atf7ip2, Rsl1d1, 2610020C07Rik, Marf1, Nde1, Camk2n2, Dnajb11, Tbccd1, 4632428C04Rik, Atp13a3, Ccdc14, Polq, 4932412D23Rik, Naa50, Atp6v1a, Spice1,
Scaf4, Chaf1b, Dynlt1f, Mrpl18, Tcp1, Zfp760, ENSMUSG00000117488, Tbc1d24, Rps2, Snora64, Snora78, ENSMUSG00000090101, Spsb3, Nubp2, Jpt2, Neurl1b, Dusp1, Mtch1, Rnf8, ENSMUSG00000098374, ENSMUSG00000117376, Cyp4f41-ps, Zfp472, Zfp81, Cenpq,
Mmut, Polh, Xpo5, Cnpy3, Tnfaip8l1, Safb2, Safb, Mllt1, Ppm1b, 1110020A21Rik, Mettl4, 2700099C18Rik, Ss18, Brd8, Kif20a, Matr3, Diaph1, Fem1c, Cep120, Tcof1, Psmg2, Cep76, Cep192, 4930549G23Rik, 4930503L19Rik,
Stard6, Mex3c, Rttn, Mir6359, Ndufs8, Pcx, Slc29a2, Sf3b2, Gm50203, Dnajc4, Naa40, Slc3a2, Gm25855, Gm25894, ENSMUSG00000108414, Zbtb3, Prpf19, D030056L22Rik, Cstf2t, Ifit2, Rpp30, Slc25a28, BC037704, Ndufb8, Slf2,
Smc3, Gm50402, Pdzd8, Prpf18, Nudt5, Cdc123, Pter, Otud1, Pdss1, ENSMUSG00000069136, Anapc2, Ssna1, Man1b1, Gm25541, Gm13421, Dync2i2, Set, Nup214, Gpd2, ENSMUSG00000054181, Trim44, Cstf3, Pax6, Arhgap11a, Dnajc17,
Zfyve19, Oip5os1, Ap4e1, Zc3h6, Gm10762, Ckap2l, Gm14023, Nop56, Zfp1001, Fam110a, Bcl2l1, Cbfa2t2, Eif2s2, Phf20, Cse1l, Lsm14b, Dido1, Ect2, 1700125G22Rik, Jade1, 4930577N17Rik, Exosc8, Alg5, Hdgf, Pmf1,
Mex3a, Ubqln4, Lamtor2, Tpm3, Gabpb2, Gm16740, Trim33, Rbm15, Clcc1, Gpsm2, Snora24, ENSMUSG00000104960, Srsf11, Lrrc40, Gm43362, Depdc1a, Ccne2, Pdp1, 1700123M08Rik, Nbn, Map3k7, Trmo, Inip, Cdk5rap2, Megf9,
Plaa, Alg6, Coa7, Cdkn2c, Ipp, Ppih, Nfyc, Oscp1, Zmym1, Ak2, Ythdf2, Cep85, Stmn1, ENSMUSG00000092812, Hnrnpr, Ddost, Casp9, Cenps, Rer1, Morn1, 9430015G10Rik, Psmc2, Dnajc2, Snhg26, Paxip1,
ENSMUSG00000101678, Gtf3c2, Zfp512, ENSMUSG00000106950, Uvssa, Rell1, Pds5a, Cep135, Ythdc1, Hnrnpd, Btbd8, Mtf2, Pitpnb, ENSMUSG00000099219, Gm27680, Fam222a, ENSMUSG00000094377, ENSMUSG00000096243, Vps37b, ENSMUSG00000106261, Vkorc1l1, Tbl2, Pom121, Get4, Chlsn,
Zfand2a, Gna12, Ap5z1, Calu, Cep41, Exoc4, Gm1401, Luc7l2, Cul1, ENSMUSG00000052241, Pdia4, Lsm5, Herc6, Serbp1, Krcc1, Mir8112, Isy1, Nup210, Xpc, Lsm3, Brpf1, Gm43935, Ogg1, Gm15492, Wnk1,
Aebp2, Tsen34, Mboat7, Kmt5c, Ube2s, Trim28, Cic, Plekhg2, Uba2, Atf5, ENSMUSG00000074141, Nup62, Scaf1, Rps11, Pih1d1, Aldh16a1, ENSMUSG00000110357, Fancf, Gm27252, Klhl25, Iqgap1, ENSMUSG00000109383, Mex3b, Hikeshi, Eed,
E230029C05Rik, Relt, Xntrpc, Rnf121, Xndc1, Rexo5, Eri2, Sgf29, 2510046G10Rik, Gm57854, Pagr1a, Pagr1b, Tial1, Mcmbp, Ate1, Nsmce4a, Plekha1, ENSMUSG00000086108, 2310057M21Rik, Acadsb, Ikzf5, Zfp511, Tubgcp2, Cd81, R74862,
Tssc4, Shcbp1, Irs2, Cars2, Upf3a, Mcph1, Xkr5, Gins4, Ubxn8, Msmo1, Atp6v1b2, Slc18a1, ENSMUSG00000079033, Kxd1, Lsm4, Slc10a7, Rbmxl1, Lsm6, Mmaa, ENSMUSG00000097174, Vps35, Orc6, Cfap20, Cnot1, 4930513N10Rik,
Ctcf, Gm5914, Nutf2, ENSMUSG00000110586, Exosc6, Gm37497, Mre11a, Ankrd49, Cep295, Anln, Dpy19l1, Gm47772, Vps26b, Ncapd3, Prdm10, Srpra, Foxred1, Nrgn, Cbl, Adpgk, Uaca, Ibtk, ENSMUSG00000103715, Snhg5, U2surp,
Gm28424, Manf, ENSMUSG00000090207, Usp19, Smarcc1, Ctnnb1, Tmem158, Slc25a14, Mmgt1, Htatsf1, Hmgb3, Naa10, Pdzd11, Kif4, Pgk1, Prps1, Fancb, Mospd2, Msl3, Mybl1, Eloc, D030040B21Rik, Rab23, Uggt1, Sema4c,
Mrpl30, Mitd1, Rev1, Sf3b1, Casp8, Abi2, Raph1, Atic, Fn1, Apol7d, Ctdsp1, Dnpep, Atg16l1, Arl4c, Asb1, Hdac4, Hdlbp, Phlpp1, Gm20753, Vps4b, Zranb3, R3hdm1, Gm38026, Mapkapk2, Eif2d,
Ppp1r15b, Gm26616, Uchl5, Ro60, Gm29170, Ivns1abp, ENSMUSG00000100954, Tsen15, Ier5, Axdnd1, ENSMUSG00000049881, Rasal2, Cenpl, Dars2, Tiprl, Mpzl1, Opn3, Chml, Cox20, ENSMUSG00000086350, Drc8, Parp1, Nvl, Cnih4, Cenpf,
Nup43, Bclaf1, ENSMUSG00000069713, Ahi1, Myb, Rnf146, Gm30698, Tube1, Fam229b, ENSMUSG00000038491, Zbtb24, Cd164, Snx3, Lims1, Mcu, ENSMUSG00000071280, Psap, Unc5b, Hnrnph3, Pbld2, Cisd1, Ipmk, Zwint, Cfap410, Bsg,
Gm25794, Gpx4, Sf3a2, Plekhj1, Oaz1, Timm13, Lmnb2, Pias4, Ncln, Gna11, Tdg, Prdm4, Fbxo7, ENSMUSG00000097692, Hsp90b1, Ttc41, ENSMUSG00000092686, Mrpl42, Galnt4, Gm48768, Cep290, Tmtc3, Nap1l1, Helb, Cdk4,
Pip4k2c, Gls2, Pan2, Nabp2, Eif4enif1, Tbc1d10a, Nudcd3, A730071L15Rik, Ppia, Snora9, Snhg15, Hus1, Sertad2, Ehbp1, B3gnt2, Xpo1, Vrk2, ENSMUSG00000068314, Rtn4, Npm1, Spdl1, Ublcp1, ENSMUSG00000092889, Mgat1, Mrnip,
Rufy1, Clk4, Msantd5l, Irf1, Fnip1, Cdc42se2, Lyrm7, G3bp1, Zfp39, ENSMUSG00000086063, Alkbh5, Mapk7, Akap10, Ubb, ENSMUSG00000087120, Snord49b, Snord49a, 2410006H16Rik, Cluh, Tsr1, Sgsm2, Inpp5k, Ywhae, Spag5, Utp6,
AA465934, Ap2b1, Mrm1, Znhit3, Usp32, Rnft1, Rad51c, Tex14, Spag9, Tob1, Cbx1, Pnpo, Sp2, Scrn2, Rapgefl1, Klhl11, Plekhh3, Aarsd1, Vat1, Ubtf, Hexim1, Map3k14, ENSMUSG00000078635, Smarcd2, Kpna2,
Jpt1, Wbp2, Ubald2, Srsf2, Mfsd11, Socs3, Cbx2, Mrpl12, Slc25a10, ENSMUSG00000086929, Ogfod3, Hexd, Pum2, Matn3, Mycn, E2f6, Rock2, Pdia6, Dnajb9, Mir5627, Mettl28, Srp54a, Arf6, ENSMUSG00000052673, Ppp2r5e,
Mthfd1, Gm47525, Plekhg3, Mir5135, Ylpm1, Gstz1, Pomt2, Tshr, Cep128, Yy1, Gm34220, Wdr20, Zfp386, Esyt2, Cdca7l, H3c11, H2ac10, ENSMUSG00000105109, BC005537, Nedd9, Gm26877, Bicd2, Thoc3, Grk6, Gm3604,
ENSMUSG00000095876, Gm49359, Zfp934, Platr25, Ptch1, Ercc6l2, Tmem167, Xrcc4, Ccnb1, Gpbp1, Setd9-ps, Gm15287, Plpp1, Mir449c, Cdc20b, Nnt, ENSMUSG00000116207, Il3ra, Vcl, Ap3m1, Adk, Sfmbt1, Ankrd28, Glud1, Shld2,
Ap5m1, Exoc5, Parp2, Rpph1, Zfp219, Gm49086, Supt16, ENSMUSG00000097533, Tinf2, Gm49067, Cpap, Mphosph8, Btf3-ps18, Ska3, Mrpl57, Cab39l, Setdb2, Zfp395, Gtf2f2, Gpalpp1, Nufip1, Ccdc122, Lacc1, Fbxl3, Tmtc4,
Rimoc1, Gm2093, Nup155, Vps13b, Pabpc1, Atp6v1c1, Lrp12, Eny2, Nudcd1, Sqle, St3gal1, ENSMUSG00000093387, Plec, Gpaa1, Myh9, Sun2, Gm16576, Cbx6, Npcd, Rangap1, Serhl, Nup50, Siral2, Creld2, Alg12,
Pim3, Ncaph2, Lmf2, Yaf2, Kansl2, Rhebl1, Spats2, Fmnl3, Bcdin3d, Zfp740, Sp1, Atp5mc2, Mir688, ENSMUSG00000005983, Ift38, ENSMUSG00000103481, Tfap4, Carhsp1, Hapstr1, Txndc11, A930007A09Rik, Snai2, Mzt2, Spidr, Sdf2l1,
Crkl, Senp2, Wdr53, Fbxo45, Tfrc, Zfp148, 1700007L15Rik, Usf3, Abhd10, Cip2a, Dzip3, Cblb, Nfkbiz, Dcbld2, ENSMUSG00000086827, Hspa13, Sod1, Son, Gart, Atp5po, ENSMUSG00000087190, Vps26c, Prdm9, Zfp948, Kctd5,
Tedc2, Ccnf, Wdr90, Mrpl28, Kifc5b, Lemd2, BC004004, Ccdc167, ENSMUSG00000117434, Wdr4, Gm50103, Mdc1, Cd2ap, Slc25a27, Cyp39a1, Slc35b2, Tjap1, Dnph1, Sh3gl1, Rfx2, Khsrp, Zbtb14, Spdya, Birc6, Eif2ak2,
Cyp1b1, Srsf7, Ttc39d, Zfp36l2, Prkce, Pigf, Cript, Ppp1r21, Zfp438, Kif5b, ENSMUSG00000117519, Epc1, Riok3, Osbpl1a, Taf4b, Etf1, Phax, Aldh7a1, Txnl1, Ska1, Mbd1, Haus1, Epg5, Slc66a2, Actn3,
Zdhhc24, Tigd3, Pola2, Men1, Sf1, Macrod1, Tmem179b, Hnrnpul2, Ttc9c, Mta2, ENSMUSG00000114220, Fads1, Zfp91, Lpxn, Gm44505, Tle4, 1110059E24Rik, Abhd17b, Smc5, Rfx3, Uhrf2, Sorbs1, Dnmbp, Lzts2, Kazald1,
Slk, Sfr1, Casp7, Grk5, Sephs1, Optn, Ehmt1, Tubb4b, Sapcd2, Traf2, Qsox2, Brd3, Odf2, Gle1, Nup188, Dolk, Phf19, Rc3h2, Dennd1a, Arpc5l, Scai, Orc4, Mbd5, Nr4a2, Atf2,
Nfe2l2, E030042O20Rik, Ube2e3, Qser1, Kif18a, Bub1b, Knl1, Tmem87a, Ganc, Cdan1, AV039307, Ttbk2, Serf2, Dut, Anapc1, Slc20a1, Gm56350, Adissp, ENSMUSG00000087405, Pank2, Rnf24, Ralgapa2, 3300002I08Rik, Sox12, Tm9sf4,
Mapre1, Cep250, Dlgap4, 4930405A21Rik, Pkig, Stk4, Pcif1, Elmo2, Slc9a8, Ube2v1, Zfp64, Mims2, Ogfr, Gid8, E2f5, Ythdf3, Prkci, Zfp639, Mfn1, Actl6a, Elf2, Tsc22d2, Serpini1, Pdcd10, Smg5,
Fdps, Scamp3, Ints3, Chtop, Snx27, Notch2, Csde1, Ddx20, Amigo1, Psrc1, Gm12522, Gclm, Usp53, Cenpe, Adh5, Pkn2, 9530052C20Rik, Gm43646, Odf2l, Tmem67, Smim8, Tzmp1, Topors, B4galt1, Dcaf12,
Kif24, Nudt2, Rpp25l, Arhgef39, Gba2, Rgp1, Rnf38, Zbtb5, 1700055D18Rik, Fbxo10, Nans, Slc44a1, Klf4, Tmem245, Txn1, Slc31a1, Fkbp15, Prpf4, Cdc26, Alad, Cntln, Mtap, Cdkn2a, Ift74, Jun,
Itgb3bp, Ttc39a, Ttc39aos1, Atp6v0b, Ctps1, Snip1, Rbbp4, Zbtb8os, Rcc1, Med18, Dnajc8, Ppp1r8, Wasf2, Nudc, Pdik1l, Rsrp1, Cdc42, ENSMUSG00000101493, Ece1, ENSMUSG00000048406, Camta1, Dnajc11, Wrap73, Phtf2, Tmem60,
ENSMUSG00000105987, Cdk5, Abcf2, Insig1, Gm26608, Ube3c, Tmem214, Eif2b4, Snx17, Ppp1cb, Prr14l, Nelfa, Tada2b, Cfap184, Wdr1, Cenpc1, G3bp2, Nup54, Septin11, Gm43173, Gm17092, Enoph1, Hnrnpdl, 5430416N02Rik, ENSMUSG00000098711,
ENSMUSG00000098793, Gm42690, Lin54, ENSMUSG00000088742, Coq2, Zfp326, ENSMUSG00000072762, 2900026A02Rik, Coro1c, Mmab, Mvk, Srsf9, Prkab1, Rfc5, ENSMUSG00000086075, Mapkapk5, Adam1a, Gm42878, Sh2b3, Anapc7, Bcl7a, ENSMUSG00000087336, Ogfod2, ENSMUSG00000085433, Scarb1,
Aacs, Ran, Mrps17, 4933404O12Rik, Ap1s1, Mepce, Mad1l1, Mrm2, Nudt1, Sdk1, Usp42, Aimp2, ENSMUSG00000079109, Pdap1, Bud31, Slc7a1, Pdk4, Pot1a, Agbl3, Cnot4, Nup205, Zc3hav1, Tpk1, Zfp212, Ccdc126,
Hnrnpa2b1, Cbx3, Kbtbd2, ENSMUSG00000108080, Nt5c3, Vmn1r4, Ppm1k, Rpia, Rmnd5a, Immt, Gm44771, Nagk, C87436, ENSMUSG00000045095, Kbtbd8, ENSMUSG00000085413, Itpr1, Edem1, Tatdn2, Zfand4, Gm44103, Hnrnpf, Gm43863, Cops7a, Gapdh,
Mrpl51, Ncapd2, Caprin2, Cnot3, ENSMUSG00000085039, Hspbp1, Zfp628, Zfp784, Zfp787, Gm45841, Zfp28, Peg3, Usp29, Zbtb45, Sae1, Gm44589, Slc1a5, Calm3, Opa3, Polr1g, Smg9, Rps19, Rab4b, Sertad1, Samd4b,
Pak4, Actn4, Tbcb, Polr2i, Cebpg, ENSMUSG00000108333, Cebpa, Gm45091, 1700028J19Rik, 2410002F23Rik, Gm28496, Gm15545, Prmt1, Kash5, Ppfia3, Mtag2, Gm45619, Klf13, Snrpa1, Chaserr, AU020206, Rccd1, Rps17, Tlnrd1, Abhd17c,
ENSMUSG00000097016, Ddias, Pgm2l1, Gm34821, Ppme1, C2cd3, Rrm1, Fhip1b, Gm45885, Taf10, Ipo7, Zfp143, ENSMUSG00000073867, Zbed5-ps, 1110004F10Rik, ENSMUSG00000087621, Polr3e, Slc68a2, Cdr2, Ino80e, Hirip3, Dctpp1, Zfp668, Zfp646, Fus,
Gm32816, Hmx2, Oat, Zranb1, 9430038I01Rik, Hras, Lrrc56, Nadsyn1, Dhcr7, 2610005L07Rik, Tacc1, Nsd3, Lsm1, Bag4, Erlin2, Dlc1, Ufsp2, Cfap96, Cenpu, Cdkn2aip, Spcs3, Zfp868, Zfp866, Ndufa13, Yjefn3,
Gatad2a, Slc25a42, Rex1bd, Uba52, Mvb12a, Colgalt1, Slc35e1, ENSMUSG00000097000, Hmgxb4, Tom1, Gm45822, Anapc10, Abce1, Tecr, Dnajb1, Rfx1, C330011M18Rik, Dcaf15, Syce2, Nup93, Katnb1, Ist1, Aars1, Glg1, Tmem170,
Wwox, Banp, Gm27011, Zc3h18, Spg7, Dync2h1, Raver1, ENSMUSG00000086016, ENSMUSG00000111497, Zfp653, Gm16845, Gm49318, Eepd1, Slc37a2, Gm48081, Sc5d, Arhgef12, Sik2, Edc3, Clk3, Pml, Lrrc49, Glce, Mir5133, Mindy2,
Tex9, Slc17a5, Syncrip, 9430037G07Rik, Tmed3, Wdr82, Dusp7, Dcaf1, Ifrd2, Gm16343, Rbm6, Apeh, Map4, Als2cl, Tmie, Mlh1, Epm2aip1, Cnot10, Stt3b, Oxsr1, Wdr48, Gm2449, Hdac6, Suv39h1, Rbm3,
Rbm3os, Med14, Gm14634, Upf3b, Nkap, Thoc2, Rbmx2, Hprt1, Pabir2, Atp11c, Bcap31, Abcd1, Prrg1, Rps4x, Apool, Tceal9, Prdx4, Rps6ka3, Siah1b, Pcmtd1, ENSMUSG00000097797, Rrs1, Cspp1, Ncoa2, Tram1,
Rpl7, Tram2, Gm28287, Ptp4a1, Dst, Bend6, Imp4, Vma22, Fam168b, Arid5a, Cnnm3, Cox5b, Uxs1, Ercc5, Ankrd44, Hspd1, Hspe1, Mob4, Orc2, Gm15834, Als2, Fzd7, Fam117b, Nrp2, Klf7,
Fzd5, Mreg, Xrcc5, Zfp142, Bcs1l, Cnppd1, Retreg2, Zfand2b, Cul3, Nucleolin, ENSMUSG00000073627, Cops7b, Sh3bp4, Agap1, Lrrfip1, Dusp28, Septin2, Sept2, Farp2, Ing5, Macir, Pam, Dsel, Tmem177, Ccnt2,
2900009J06Rik, Dars1, Srgap2, Elk4, Rbbp5, 6030442K20Rik, Zbed6, Zc3h11a, Adipor1, Arl8a, Elf3, Shisa4, Glul, Teddm2, Mir8114, Fam20b, Cacybp, 4933417C20Rik, Rabgap1l, Suco, Mettl13, Nme7, Blzf1, Tada1, Uck2,
ENSMUSG00000102909, Uap1, Gm37748, Vangl2, Pex19, Igsf8, Tagln2, Dusp23, Sdccag8, Cep170, Akt3, Tfb2m, Cnst, Degs1, Trp53bp2, ENSMUSG00000073482, Dusp10, 1700056E22Rik, Eprs1, ENSMUSG00000097261, Lyplal1, Vash2, Pacc1, Traf5, Gm26879,
Stxbp5, ENSMUSG00000112146, Shprh, Hivep2, Abracl, Tbpl1, LOC139637970, Epb41l2, Hey2, Rwdd1, Nt5dc1, Hdac2, ENSMUSG00000046463, Marcks, Sec63, Bend3, Qrsl1, Rtn4ip1, Asf1a, Eif4ebp2, Lrrc20, Tspan15, Tfam, Gnaz, Bcr,
Pcbp3, Slx9, Pfkl, Pwp2, Trappc10, Pdxk, Mier2, Ptbp1, E130317F20Rik, Kiss1r, R3hdm4, Atp5f1d, Midn, Dazap1, Klf16, Mknk2, Mob3a, Izumo4, Dot1l, Gadd45b, Zbtb7a, Hmg20b, Mir1191b, BC024063, Hcfc2,
Nfyb, Txnrd1, Gm38560, Nopchap1, Tcp11l2, Gas2l3, Ikbip, Apaf1, Nedd1, Cep83, Cep83os, Btg1, Csrp2, Osbpl8, Tmem19, Cpsf6, Mdm2, Lemd3, Rxylt1, Mettl1, Eef1akmt3, Ddit3, ENSMUSG00000092384, LOC139637967, Naca,
Rpl41, Cdk2, Pym1, Dnajc14, Bloc1s1, Drg1, Patz1, Limk2, Sf3a1, Ccdc157, Ascc2, Nf2, Xbp1, Ccdc117, Urgcp, Ube2d-ps, Spred2, Actr2, Cep68, Slc1a4, Peli1, Wdpcp, Mdh1, Tmem17, ENSMUSG00000092626,
Cct4, Rel, Ccdc88a, Acyp2, Rars1, Rnf145, Lsm11, Mapk9, Hnrnph1, Xtbd1, Hint1, Glra1, Cnot8, Zfp672, 2310033P09Rik, ENSMUSG00000072898, Mprip, Cops3, Top3a, Smcr8, Tmem11, Natd1, Map2k3, Map2k3os, Usp22,
Specc1, Zswim7, Ttc19, Myh10, Tmem107, Rnf227, Senp3, Tnfsf13os, Ybx2, Slc2a4, Pelp1, Txndc17, 4933427D14Rik, Gm57849, Haspin, Srr, Smg6, Mir132, Mir212, Mir22hg, Myo1c, Rflnb, Dbil5, Gemin4, Glod4,
Mrm3, Nxn, Cpd, Coro6, Nufip2, Tlcd1, Pigs, Ift20, Tnfaip1, Tmem97, Ksr1, Wsb1, Psmd11, Cdk5r1, Slfn9, ENSMUSG00000083161, Slfnlnc, Aatf, Dhrs11, 4930502E09Rik, Vmp1, Ptrh2, Dhx40, Ska2, Prr11,
ENSMUSG00000095969, Srsf1, Gm11508, Phospho1, Atp5mc1, Snx11, Mrpl45, Snora21, Rpl23, Lasp1, Stat3, Rundc1, Gm27029, Ptges3l, Arf2, Kansl1, Dcaf7, Ftsj3, Psmc5, Tex2, Ddx5, Cep95, Prkca, Rgs9, Amz2,
Mtnap1, Vcf1, Cdc42ep4, Nherf1, Kctd2, Atp5pd, Armc7, Slc25a19, Galk1, H3f3b, Unk, Fbf1, Tnrc6c, Pgs1, Cant1, Cep131, Slc38a10, ENSMUSG00000085636, ENSMUSG00000043993, Faap100, Mafg, Aspscr1, Foxk2, Tbcd, Asxl2,
1110002L01Rik, Dtnb, Wdr35, Odc1, Hpcal1, Asap2, Iah1, Adam17, Gm49586, Ywhaq, Gm4419, Cbll1, Gm29541, Prkar2b, Ccdc71l, Nampt, Arl4a, Arl4aos, Dock4, Zfp277, Nova1, Heatr5a, Arhgap5, Sptssa, Eapp,
ENSMUSG00000096349, Nfkbia, Fkbp3, Timm9, 2700049A03Rik, Jkamp, L3hypdh, Pcnx4, Zbtb1, Hspa2, 4930426I24Rik, Fut8, ENSMUSG00000112150, Gphn, Gm48226, Pals1, ENSMUSG00000112545, Actn1, Gm47766, Srsf5, ENSMUSG00000112880, Sipa1l1, Gm48242, Dcaf4, Zfyve1,
Isca2, Npc2, Eif2b2, Irf2bpl, Snw1, Galc, Gm47439, Ptpn21, Zc3h14, Atxn3, Lyset, Moap1, Btbd7, Dicer1, Syne3, Glrx5, ENSMUSG00000113722, Papola, Ccnk, Setd3, Ccdc85c, Dync1h1, Gm35558, Ankrd9, Eif5,
Atp5mj, ENSMUSG00000097476, Tedc1, Gm48079, Pitrm1, Idi1, Gm48574, Dip2c, Ero1b, Lyst, H2ac13, H2bc13, ENSMUSG00000105014, Prpf4b, ENSMUSG00000113170, Rpp40, Gm48746, Tmem14c, Nol7, Nup153, Gm37238, Gadd45g, Cltb, Zfp346, Caml,
ENSMUSG00000096212, ENSMUSG00000113626, ENSMUSG00000096098, Gm47585, Zfp748, 9430065F17Rik, Tent4a, Irx2, ENSMUSG00000093587, Ndufs6, Mrpl36, Slc12a7, Nr2f1os, Polr3g, Mblac2, Atg10, Ssbp2, Poc5, Ankra2, Utp15, Mccc2, Srek1, Trappc13, Trim23, Shld3,
Mtrex, Dhx29, Ccno, Pelo, Gm10734, Flnb, Pdhb, Ube2e2, Nid2, Ppp3cb, 1810062O18Rik, Usp54, ENSMUSG00000099966, Chchd1, ENSMUSG00000097577, Kat6b, Zmiz1, Gm47920, Dennd6a, Pde12, ENSMUSG00000096052, Mir7672, Tkt, Glt8d1, Spcs1,
Timm23, Parg, Bmpr1a, Tspan14, ENSMUSG00000089901, Ddhd1, Mir5131, Arhgef40, Dhrs4, Tm9sf1, Gm49747, Mdp1, Cbln3, Khnyn, Pspc1, Xpo4, Zdhhc20, Fgf9, Nup58, Spata13, Sacs, Hmbox1, Ints9, Chmp7, Tpt1,
Gm4285, Akap11, Dgkh, Wbp4, Elf1, Sugt1, Klf5, Lmo7, ENSMUSG00000053821, Rictor, Lifr, Drosha, 6030458C11Rik, Laptm4b, Matn2, Gm34529, Slc25a32, Dcaf13, Emc2, Gm10373, Utp23, Derl1, 9130401M01Rik, Zhx1, Gm29394,
Fam91a1, Washc5, Nsmce2, Trib1, Cyrib, Zfat, ENSMUSG00000099958, Scrib, Hsf1, Bop1, Zftraf1, Kifc2, Rbfox2, Eif3d, ENSMUSG00000084864, Pdxp, Triobp, Ankrd54, Kdelr3, Josd1, Tab1, Atf4, Mrtfa, 4930483J18Rik, Xpnpep3,
St13, Rbx1, L3mbtl2, Tef, Arfgap3, Pacsin2, Ttll12, 5031439G07Rik, Fbln1, Tubgcp6, Plxnb2, Sbf1, Chkb, ENSMUSG00000079242, Gm44502, Cpne8, Arid2, Slc38a1, Tuba1c, Cers5, Atf1, Slc11a2, Gm5475, Nr4a1, Map3k12,
ENSMUSG00000052414, Atf7, Naa60, Gm20695, Trap1, Nmral1, Cdip1, Ubald1, Eef2kmt, Nubp1, Litaf, Ntan1, ENSMUSG00000099314, Cebpd, Ypel1, Ube2l3, Hic2, Gm49573, Thap7, Gm49785, Ranbp1, Trmt2a, Gnb1l, Rtl10, Cdc45,
Ufd1, Ap2m1, Alg3, Eef1akmt4, Eef1ece2, Polr2h, Vps8, Igf2bp2, Opa1, Ppp1r2, Tnk2, Lmln, Umps, Gm15829, Eaf2, Golgb1, Gm49599, Gsk3b, Ccdc191, Qtrt2, Rpl24, Gm28037, Tomm70a, Cldnd1, Crybg3
